Set: PMC7772531-mmc1.xlsx-DOWN GBM - UP ACBRI371-GABAergic Synapse
Species: Homo sapiens
Database: Enrichr library Rummagene signatures
Study: PMC7772531
Set type: gene sets mined from supplementary tables of open-access papers
Resource: https://rummagene.com/

Labelled up (11):
- ADCY1 (adenylate cyclase 1)
- CACNA1A (calcium voltage-gated channel subunit alpha1 A)
- CACNA1B (calcium voltage-gated channel subunit alpha1 B)
- GABRA1 (gamma-aminobutyric acid type A receptor subunit alpha1)
- GABRA4 (gamma-aminobutyric acid type A receptor subunit alpha4)
- GABRB2 (gamma-aminobutyric acid type A receptor subunit beta2)
- GABRB3 (gamma-aminobutyric acid type A receptor subunit beta3)
- GNG7 (G protein subunit gamma 7)
- PRKCB (protein kinase C beta)
- SLC12A5 (solute carrier family 12 member 5)
- SLC6A1 (solute carrier family 6 member 1)
